Disease: thoracic aortic aneurysm
Species: Homo sapiens
Database: Rat Genome Database disease ontology annotations
Description: An aortic aneurysm that is located in the thoracic aorta.
Identifier: DOID:14004
Synonyms: thoracic aortic aneurysm and aortic dissection; THORACIC AORTIC ANEURYSM OR DISSECTION; Thoracic Aortic Aneurysms; Thoracic Aortic Aneurysms and Aortic Dissections; Thoracic Aortic Aneurysms and Dissections; thoracoabdominal aortic aneurysm
Parent terms: is a aortic aneurysm
Child terms with annotated genes: Loeys-Dietz syndrome 2 (5); Loeys-Dietz syndrome 1 (2); Familial Thoracic Aortic Aneurysm 10 (2); Familial Thoracic Aortic Aneurysm 4 (5); Familial Thoracic Aortic Aneurysm 6 (5); Familial Thoracic Aortic Aneurysm 8 (1); Familial Thoracic Aortic Aneurysm 11 (1); Loeys-Dietz Syndrome, Type 1b (1); Familial Thoracic Aortic Aneurysm 9 (1); Familial Thoracic Aortic Aneurysm 7 (1); Multisystemic Smooth Muscle Dysfunction Syndrome (2); Familial Thoracic Aortic Aneurysm 1 (6); Familial Thoracic Aortic Aneurysm 12 (1); Familial Thoracic Aortic Aneurysm 2 (2)
Evidence codes: EXP inferred from experiment; IAGP association of genotype and phenotype; IDA direct assay; IEP expression pattern; ISO sequence orthology; TAS traceable author statement

Genes annotated directly (74):
- ACTA2 (actin alpha 2, smooth muscle): EXP from CTD PMID:17994018; IAGP from ClinVar; IAGP from ClinVar PMID:15138499; 8 more
- ACTA2-AS1 (ACTA2 antisense RNA 1): IAGP from ClinVar; IAGP from ClinVar PMID:19409525; IAGP from ClinVar PMID:25741868
- ADAM10 (ADAM metallopeptidase domain 10): ISO PMID:20621845
- ADAM17 (ADAM metallopeptidase domain 17): ISO PMID:20621845
- ARIH1 (ariadne RBR E3 ubiquitin protein ligase 1): IAGP from ClinVar PMID:25741868
- ASPH (aspartate beta-hydroxylase): IAGP from ClinVar PMID:11241487; IAGP from ClinVar PMID:25741868
- BLK (BLK proto-oncogene, Src family tyrosine kinase): IAGP from ClinVar PMID:32748548
- CBS (cystathionine beta-synthase): IAGP from ClinVar; IAGP from ClinVar PMID:10215408; IAGP from ClinVar PMID:10328723; 14 more
- COL1A1 (collagen type I alpha 1 chain): IAGP from ClinVar PMID:25741868; IEP PMID:29137225
- COL3A1 (collagen type III alpha 1 chain): IAGP from ClinVar; IAGP from ClinVar PMID:10706896; IAGP from ClinVar PMID:11577371; 18 more
- COL5A1 (collagen type V alpha 1 chain): IAGP from ClinVar; IAGP from ClinVar PMID:10796876; IAGP from ClinVar PMID:15580559; 7 more
- COL5A2 (collagen type V alpha 2 chain): IAGP from ClinVar; IAGP from ClinVar PMID:11940702; IAGP from ClinVar PMID:16199547; 4 more
- COL6A3 (collagen type VI alpha 3 chain): IEP PMID:29137225
- CTSB (cathepsin B): IAGP from ClinVar PMID:32748548
- CXCL10 (C-X-C motif chemokine ligand 10): severity, IEP PMID:16014397
- CXCL9 (C-X-C motif chemokine ligand 9): severity, IEP PMID:16014397
- CXCR3 (C-X-C motif chemokine receptor 3): severity, IEP PMID:16014397
- DEFB134 (defensin beta 134): IAGP from ClinVar PMID:32748548
- DEFB136 (defensin beta 136): IAGP from ClinVar PMID:32748548
- EFEMP2 (EGF-like fibulin extracellular matrix protein 2): IAGP from ClinVar PMID:21563328; IAGP from ClinVar PMID:25741868
- ELN (elastin): IAGP from ClinVar PMID:11175284; IAGP from ClinVar PMID:25741868
- FBN1 (fibrillin 1): EXP from CTD PMID:21909107; IAGP from ClinVar; IAGP from ClinVar PMID:10189222; 82 more
- FBN2 (fibrillin 2): IAGP from ClinVar; IAGP from ClinVar PMID:11754102; IAGP from ClinVar PMID:16199547; 11 more
- FLNA (filamin A): IAGP from ClinVar; IAGP from ClinVar PMID:10982489; IAGP from ClinVar PMID:12612583; 11 more
- FOXE3 (forkhead box E3): IAGP from ClinVar PMID:26854927
- GATA4 (GATA binding protein 4): IAGP from ClinVar PMID:25741868
- LOC101448202 (uncharacterized LOC101448202): IAGP from ClinVar; IAGP from ClinVar PMID:25741868; IAGP from ClinVar PMID:28492532
- LOC107988032: IAGP from ClinVar PMID:25741868; IAGP from ClinVar PMID:28492532
- LOC113939944: IAGP from ClinVar PMID:25741868; IAGP from ClinVar PMID:26423924
- LOC126806791: IAGP from ClinVar PMID:28492532
- LOC126807501: IAGP from ClinVar
- LOC126860794: IAGP from ClinVar; IAGP from ClinVar PMID:25741868
- LOC126862124: IAGP from ClinVar PMID:11524736; IAGP from ClinVar PMID:24033266; IAGP from ClinVar PMID:25741868; 1 more
- LOC126863275: IAGP from ClinVar PMID:28492532
- LOC130002223: IAGP from ClinVar; IAGP from ClinVar PMID:28492532
- LOC130003020: IAGP from ClinVar PMID:25741868
- LOC130057352: IAGP from ClinVar PMID:25741868
- LOX (lysyl oxidase): IAGP from ClinVar; IAGP from ClinVar PMID:12417550; IAGP from ClinVar PMID:26838787
- MAT2A (methionine adenosyltransferase 2A): IAGP from ClinVar PMID:25557781; IAGP from ClinVar PMID:25741868; IAGP from ClinVar PMID:28492532
- MED12 (mediator complex subunit 12): IAGP from ClinVar; IAGP from ClinVar PMID:18414213; IAGP from ClinVar PMID:23506379; 5 more
- MFAP5 (microfibril associated protein 5): IAGP from ClinVar PMID:25434006; IAGP from ClinVar PMID:28492532
- MIAT (myocardial infarction associated transcript): IEP PMID:30989723
- MIR140 (microRNA 140): ameliorates, IDA PMID:32678444
- MIR145 (microRNA 145): IEP PMID:30989723
- MMP1 (matrix metallopeptidase 1): IDA PMID:15561045; IEP PMID:16820601
- MMP12 (matrix metallopeptidase 12): IEP PMID:16820601
- MMP14 (matrix metallopeptidase 14): IEP PMID:16820601
- MMP2 (matrix metallopeptidase 2): EXP from CTD PMID:16159824; ISO PMID:16159824; ISO PMID:20621845
- MMP8 (matrix metallopeptidase 8): IEP PMID:16820601
- MMP9 (matrix metallopeptidase 9): EXP from CTD PMID:16159824; IAGP PMID:16678588; IEP PMID:16820601; 1 more
- MYH11 (myosin heavy chain 11): IAGP from ClinVar; IAGP from ClinVar PMID:16199547; IAGP PMID:16444274; 8 more
- MYLK (myosin light chain kinase): IAGP from ClinVar; IAGP from ClinVar PMID:17576681; IAGP from ClinVar PMID:21055718; 6 more
- MYLK-AS1 (MYLK antisense RNA 1): IAGP from ClinVar; IAGP from ClinVar PMID:25741868; IAGP from ClinVar PMID:28492532
- NDE1 (nudE neurodevelopment protein 1): IAGP from ClinVar; IAGP from ClinVar PMID:23099432; IAGP from ClinVar PMID:25741868; 1 more
- NOTCH1 (notch receptor 1): IAGP from ClinVar; IAGP from ClinVar PMID:15472075; IAGP from ClinVar PMID:16614245; 7 more
- PLOD1 (procollagen-lysine,2-oxoglutarate 5-dioxygenase 1): IAGP from ClinVar; IAGP from ClinVar PMID:10686424; IAGP from ClinVar PMID:10874315; 5 more
- PRKG1 (protein kinase cGMP-dependent 1): IAGP from ClinVar; IAGP from ClinVar PMID:17576681; IAGP from ClinVar PMID:25741868; 2 more
- ROBO4 (roundabout guidance receptor 4): EXP from CTD PMID:30455415; IAGP from ClinVar; IAGP from ClinVar PMID:32748548
- SERPINE1 (serpin family E member 1): IEP PMID:23814118
- SKI (SKI proto-oncogene): IAGP from ClinVar; IAGP from ClinVar PMID:16327884; IAGP from ClinVar PMID:19112531; 4 more
- SLC2A10 (solute carrier family 2 member 10): IAGP from ClinVar; IAGP from ClinVar PMID:16550171; IAGP from ClinVar PMID:17163528; 5 more
- SMAD2 (SMAD family member 2): IAGP from ClinVar PMID:25741868; IAGP from ClinVar PMID:28492532
- SMAD3 (SMAD family member 3): IAGP from ClinVar; IAGP from ClinVar PMID:10092624; IAGP from ClinVar PMID:11224571; 12 more
- SMAD4 (SMAD family member 4): IAGP from ClinVar; IAGP from ClinVar PMID:10398437; IAGP from ClinVar PMID:10441006; 17 more
- SMAD6 (SMAD family member 6): IAGP from ClinVar
- SRFBP1 (serum response factor binding protein 1): IAGP from ClinVar; IAGP from ClinVar PMID:12417550; IAGP from ClinVar PMID:26838787
- TGFB2 (transforming growth factor beta 2): EXP from CTD PMID:22772368; IAGP from ClinVar; IAGP from ClinVar PMID:10611753; 6 more
- TGFB3 (transforming growth factor beta 3): IAGP from ClinVar; IAGP from ClinVar PMID:17576681; IAGP from ClinVar PMID:23824657; 7 more
- TGFBR1 (transforming growth factor beta receptor 1): IAGP from ClinVar; IAGP from ClinVar PMID:10025408; IAGP from ClinVar PMID:15731757; 11 more
- TGFBR2 (transforming growth factor beta receptor 2): EXP from CTD PMID:16027248; IAGP from ClinVar; IAGP from ClinVar PMID:10789724; 29 more
- THSD4 (thrombospondin type 1 domain containing 4): IAGP from ClinVar PMID:25741868; IAGP PMID:32855533
- TIMP1 (TIMP metallopeptidase inhibitor 1): IEP PMID:16820601
- TIMP2 (TIMP metallopeptidase inhibitor 2): IEP PMID:16820601
- TIMP3 (TIMP metallopeptidase inhibitor 3): IEP PMID:16820601

Further genes annotated to more specific terms (6):
ACOX1 BMERB1 CEP20 TMPO TMPO-AS1 TSC1
